Organism: Mus musculus
Source: Enrichr library MGI Mammalian Phenotype Level 4 2024
Set type: genes associated with a phenotype
Resource: http://www.informatics.jax.org/

Genes (125):
- Fign (fidgetin)
- Slc30a4 (solute carrier family 30 (zinc transporter), member 4)
- Ric8b (RIC8 guanine nucleotide exchange factor B)
- Alkal2 (ALK and LTK ligand 2)
- Trim39 (tripartite motif-containing 39)
- Sh3pxd2b (SH3 and PX domains 2B)
- Camsap3 (calmodulin regulated spectrin-associated protein family, member 3)
- Lmx1b (LIM homeobox transcription factor 1 beta)
- Agap1 (ArfGAP with GTPase domain, ankyrin repeat and PH domain 1)
- Inhbb (inhibin beta-B)
- Ahsg (alpha-2-HS-glycoprotein)
- Klhl20 (kelch-like 20)
- Adam17 (a disintegrin and metallopeptidase domain 17)
- Hip1 (huntingtin interacting protein 1)
- Elk4 (ETS transcription factor ELK4)
- Stat4 (signal transducer and activator of transcription 4)
- Ptma (prothymosin alpha)
- Ctsd (cathepsin D)
- Zbtb16 (zinc finger and BTB domain containing 16)
- Eda (ectodysplasin-A)
- Fsd2 (fibronectin type III and SPRY domain containing 2)
- Sgsh (N-sulfoglucosamine sulfohydrolase (sulfamidase))
- Gpc4 (glypican 4)
- Kat14 (lysine acetyltransferase 14)
- Dsc2 (desmocollin 2)
- Rgs2 (regulator of G-protein signaling 2)
- Myo10 (myosin X)
- Fbn2 (fibrillin 2)
- Foxe3 (forkhead box E3)
- Lama4 (laminin, alpha 4)
- STRA6LP
- Pcsk6 (proprotein convertase subtilisin/kexin type 6)
- Shroom4 (shroom family member 4)
- Gabra2 (gamma-aminobutyric acid type A receptor subunit alpha 2)
- Slc26a9 (solute carrier family 26, member 9)
- Tenm4 (teneurin transmembrane protein 4)
- Bmp4 (bone morphogenetic protein 4)
- Aspa (aspartoacylase)
- Jag1 (jagged 1)
- Pitx2 (paired-like homeodomain transcription factor 2)
- Muc5ac (mucin 5, subtypes A and C, tracheobronchial/gastric)
- Topors (topoisomerase I binding, arginine/serine-rich)
- Tgfa (transforming growth factor alpha)
- U2af1 (U2 small nuclear ribonucleoprotein auxiliary factor (U2AF) 1)
- Itpr3 (inositol 1,4,5-triphosphate receptor 3)
- Gsdma (gasdermin A)
- Nadsyn1 (NAD synthetase 1)
- Pcdh18 (protocadherin 18)
- Prmt3 (protein arginine N-methyltransferase 3)
- Acsl5 (acyl-CoA synthetase long-chain family member 5)
- Col4a1 (collagen, type IV, alpha 1)
- Thpo (thrombopoietin)
- Ace2 (angiotensin converting enzyme 2)
- Tnfrsf11b (tumor necrosis factor receptor superfamily, member 11b (osteoprotegerin))
- Id3 (inhibitor of DNA binding 3)
- Krt80 (keratin 80)
- Trim2 (tripartite motif-containing 2)
- Hbs1l (Hbs1-like (S. cerevisiae))
- Mcph1 (microcephaly, primary autosomal recessive 1)
- Tmco1 (transmembrane and coiled-coil domains 1)
- Trim33 (tripartite motif-containing 33)
- Lum (lumican)
- Spry4 (sprouty RTK signaling antagonist 4)
- Bri3 (brain protein I3)
- Fkrp (fukutin related protein)
- Adcyap1 (adenylate cyclase activating polypeptide 1)
- Ppp1r13l (protein phosphatase 1, regulatory subunit 13 like)
- Lhfpl2 (lipoma HMGIC fusion partner-like 2)
- Lgr4 (leucine-rich repeat-containing G protein-coupled receptor 4)
- Stk35 (serine/threonine kinase 35)
- Asxl1 (ASXL transcriptional regulator 1)
- Rfxap (regulatory factor X-associated protein)
- Gmppa (GDP-mannose pyrophosphorylase A)
- Apoe (apolipoprotein E)
- Eef1d (eukaryotic translation elongation factor 1 delta)
- Pxdn (peroxidasin)
- Tcf7l1 (transcription factor 7 like 1 (T cell specific, HMG box))
- Atp8b1 (ATPase, class I, type 8B, member 1)
- Rnf19b (ring finger protein 19B)
- Chsy1 (chondroitin sulfate synthase 1)
- Slc4a4 (solute carrier family 4 (anion exchanger), member 4)
- Ccdc178 (coiled coil domain containing 178)
- Pld4 (phospholipase D family member 4)
- Ercc2 (excision repair cross-complementing rodent repair deficiency, complementation group 2)
- Fkbp5 (FK506 binding protein 5)
- Efna5 (ephrin A5)
- Limk2 (LIM domain kinase 2)
- Klhdc2 (kelch domain containing 2)
- Cdc42 (cell division cycle 42)
- Nmral1 (NmrA-like family domain containing 1)
- Egfr (epidermal growth factor receptor)
- Cidea (cell death-inducing DNA fragmentation factor, alpha subunit-like effector A)
- Dsc1 (desmocollin 1)
- Psmg1 (proteasome (prosome, macropain) assembly chaperone 1)
- Rxra (retinoid X receptor alpha)
- Elmo3 (engulfment and cell motility 3)
- Map3k1 (mitogen-activated protein kinase kinase kinase 1)
- Spns2 (SPNS lysolipid transporter 2, sphingosine-1-phosphate)
- Xpa (xeroderma pigmentosum, complementation group A)
- Fam20a (FAM20A, golgi associated secretory pathway pseudokinase)
- Cisd2 (CDGSH iron sulfur domain 2)
- Galnt9 (polypeptide N-acetylgalactosaminyltransferase 9)
- Rnf168 (ring finger protein 168)
- Neurod2 (neurogenic differentiation 2)
- Ehmt1 (euchromatic histone methyltransferase 1)
- Fgf10 (fibroblast growth factor 10)
- Slc4a11 (solute carrier family 4, sodium bicarbonate transporter-like, member 11)
- Edaradd (EDAR associated via death domain)
- Ctsl (cathepsin L)
- Gje1 (gap junction protein, epsilon 1)
- Sprr1a (small proline-rich protein 1A)
- Fgf20 (fibroblast growth factor 20)
- Cstb (cystatin B)
- Zdhhc23 (zinc finger, DHHC domain containing 23)
- Grip1 (glutamate receptor interacting protein 1)
- Pfn1 (profilin 1)
- Gja1 (gap junction protein, alpha 1)
- Tgfbi (transforming growth factor, beta induced)
- Pax6 (paired box 6)
- Cdc14b (CDC14 cell division cycle 14B)
- Ikzf2 (IKAROS family zinc finger 2)
- Ntrk1 (neurotrophic tyrosine kinase, receptor, type 1)
- Msx2 (msh homeobox 2)
- Fmod (fibromodulin)
- Ints15 (integrator complex subunit 15)

Set: Cornea Opacity MP:0001314
